microRNA set: KQ759544.1
Species: Gallus gallus
Database: miEAA, miRBase Chromosomes mature

microRNAs (2):
gga-miR-7478-3p, gga-miR-7478-5p
